# TLE4

Organism: Homo sapiens
Source: miEAA, miRTarBase mature

microRNAs (13):
- hsa-let-7d-5p
- hsa-miR-103a-3p
- hsa-miR-155-5p
- hsa-miR-15a-5p
- hsa-miR-15b-5p
- hsa-miR-16-5p
- hsa-miR-186-5p
- hsa-miR-193b-3p
- hsa-miR-195-5p
- hsa-miR-221-3p
- hsa-miR-26b-5p
- hsa-miR-335-5p
- hsa-miR-548b-3p
